Transcription factor: HOXA4 (homeobox A4)
Species: Homo sapiens
Database: ChEA3 tissue library, colon
Content: genes co-expressed with the factor in samples of this tissue

Co-expressed genes (300):
HSD3BP5 OR7E14P PPP1R2 PRPF31 MRPL46 NBDY CHMP4A ZBTB45P1 MRPL36 RP11-145E5.5 ALKBH6 RP11-111F5.5 ZSWIM9 RP11-10G12.2 ST7 ARMH4 GPN1 SRP54-AS1 C14orf93 SLC25A51 OSGEPL1 DONSON TMEM191A PRKAR1B ZBTB45
CKS1B PSMD2 UCHL3 RP5-875O13.7 TMEM18 RHEB L3HYPDH FTCDNL1 RPL23AP53 FAM86FP CSPG4P5 BPHL CHLSN E2F4 SAMD10 RP11-104G3.2 ERVK3-1 AARSD1 GPN3 S100A13 ZNRF2P2 MYL6B SPAAR MISFA MED4
ZNF512 HDAC2 ZNF23 SLC12A5 RP11-763B22.3 SMIM26 INTS12 CHCHD6 TIMM9 ULK4P3 TMEM258 CENPN IGSF22 MNAT1 MRPL33 CPSF4 WWOX LRRC73 RP11-69H7.2 ZFP41 UBE2L3 ZNF559-ZNF177 ADRM1 FRG1HP ZNF232
KIF9 UBE2C SERBP1P1 RPL23AP7 DGUOK AKT1S1 AL022578.1 DUS4L GAR1 MRPS31P5 UBL4A RPSAP70 NSDHL ATP6AP1 ARMCX4 THTPA TIMM8A AC093724.2 PTRH2 TATDN1 RP11-1277A3.2 XRCC1 NELFCD MBLAC1 INCA1
MTHFD1 UBE2E2 POLDIP2 RP11-250H24.2 FLG SEMA3F ORC3 CATSPERZ GPS2 TTLL1 THAP3 ZBED3 UBE2I CCNQ SEM1 ZNF511 TTC9C WASHC2FP COX20 CBY1 E2F6 TMEM191B PIGBOS1 NSFL1C CSNK2A3
NKAPP1 TEN1 HAUS2 TMEM187 GTF3C5 COPS6 RP11-475I24.9 RP11-1223D19.1 RP13-512J5.1 UNC93B6 UQCC5 FAM86HP DNAAF4 RP11-834C11.7 SERHL2 ACYP2 ZNF718 MRFAP1L1 SAP30 C2orf76 DCUN1D5 ERCC8 HIKESHI FXYD5 SNX8
CTD-2583A14.10 ARL3 FANCC EOLA2 EMG1 HAUS7 LA16C-306E5.2 SLC25A15 AC243587.1 HMGN2P5 AC108938.5 KIZ SEPHS1P1 RP11-318A15.7 RPP38 RP11-1223D19.2 STUB1 ATE1OSP FKBP3 CBR3 DUXAP9 RP11-45H22.1 JSRP1 DUXAP8 RP11-43F13.1
PDCD5 DYNLRB1 LINC02881 LBX2 HOXB7 RP11-864I4.1 INHCAP NAP1L1P2 NTHL1 OTUB1 FBXL13 LINC03124 C11orf98 HOXA3 UBQLN4 FIZ1 UBE2Q2P16 PFDN4 MTLN LIAT1 ZNF593 RAD51 RP11-474G23.1 MIPEP ACBD6
PEX14 ARL6IP6 SNAPC2 CTD-2301A4.1 EIF2B1 NUP62 FAM194C FAM174B SWI5 CENPBD1P ISL2 CHCHD3 SRP14 TMEM237 EEF1E1 ACTN4 GPR158 MCTS1 OGFOD1 STOML2 SKOR1 METTL26 MIX23 UBALD1 SLC37A4
PLOD3 METTL5 HOXB2 RP11-73B2.6 POGLUT2 NHP2 RPS9P1 KCTD11 RP11-822E23.6 DPY30 FIGNL2 MRPL40 KRT89P CCDC167 SPTLC1P1 AC009963.6 DMAC1 ATP6V1E1 RP11-446E24.4 EXOSC3 SMAD1 CDK8 GTPBP8 RWDD4P1 ANAPC10
RP11-343C2.9 DFFB AC027612.6 RP11-357G3.1 POMT1 BCRP1 EIF2B2 SBDSP1 RNF126P1 AC023908.1 MPV17 ZNF747 MACROD1 PCMTD1P3 HOXC4 RAB40B RPTOR ZNRD2 RP13-33H18.1 FABP5P11 PRPF19 DCST1 JAKMIP3 RP11-196G11.1 SLIRP
BRMS1L RP11-425L10.1 DUSP12 RAB28P5 RAB7A MRPL11 PAIP2 TMEM185B ACR PSMF1 SUGT1 CD99P1 GATB DOLK PDCL3 RPL23AP82 TPM3 PHB1 RAB40AL BBOF1 AC092835.2 NOL11 SGO1 RHOBTB2 CEP131
